Organism: Sus scrofa
Source: Gene Ontology annotations
Aspect: biological process
Evidence codes: IEA electronic annotation

Genes annotated directly (1):
- RHOA (ras homolog family member A): involved in, IEA

GO term: regulation of modification of postsynaptic actin cytoskeleton
Any process that modulates the frequency, rate or extent of modification of postsynaptic actin cytoskeleton.
Identifier: GO:1905274
Synonyms: regulation of postsynaptic actin cytoskeleton remodelling
Parent terms: is a regulation of modification of postsynaptic structure
Regulates: regulates modification of postsynaptic actin cytoskeleton
